# chromosome localization

Organism: Mus musculus
Source: Gene Ontology annotations
Aspect: biological process
Evidence codes: IBA biological aspect of ancestor; IEA electronic annotation; ISO sequence orthology; ISS sequence or structural similarity

Any process in which a chromosome is transported to, or maintained in, a specific location.

Genes annotated directly (3):
- Birc5 (baculoviral IAP repeat-containing 5): involved in, ISS; ISO
- Nde1 (nudE neurodevelopment protein 1): involved in, IBA; IEA; ISO
- Ndel1 (nudE neurodevelopment protein 1 like 1): involved in, IBA

Further genes annotated to more specific terms (116):
Abraxas1 Abraxas2 Actr2 Actr3 Ankrd53 Arhgap33os Asb7 Atm Aurkb Becn1 Brca2 Bub3 Ccdc66 Ccnb1 Cdc23 Cdca8 Cdt1 Cenpa Cenpc1 Cenpe Cenpf Cenpq Cenpv Cep57 Cep57l1
Cep63 Champ1 Chmp1a Chmp1b Chmp2a Chmp2b Chmp3 Chmp4c Chmp5 Chmp6 Chmp7 Cul3 Dctn2 Dsn1 Eml3 Eml4 Fbxo47 Fmn2 Gem H3f3c Iffo1 Incenp Kash5 Kat2b Kat5
Katnb1 Kif14 Kif18a Kif18b Kif22 Kif2b Kif2c Kifc1 Kifc5b Knl1 Kpnb1 Lmna Mad1l1 Majin Map1s Mapre1 Mei1 Meioc Mis12 Mlh1 Ndc80 Nsl1 Nudc Nuf2 Nup160
Nup62 Nup98 Pibf1 Pinx1 Pmf1 Psrc1 Rab11a Rab24 Rad21l Rb1 Rrs1 Sack1d Seh1l Septin1 Sgo1 Sirt1 Ska1 Ska2 Ska3 Snhg15 Spc24 Spc25 Spdl1 Spdya Spice1
Spo11 Sun1 Terb1 Terb2 Terf1 Tex14 Trappc12 Ttk Ube2b Vps4a Vps4b Wapl Xrcc4 Zfp207 Zw10 Zwint

Identifier: GO:0050000
Synonyms: chromosome localisation; establishment and maintenance of chromosome localization; establishment and maintenance of chromosome position
Parent terms: is a organelle localization
Child terms with annotated genes: homologous chromosome orientation in meiotic metaphase I (2); telomere localization (17); chromosome movement towards spindle pole (8); metaphase chromosome alignment (92); chromosome localization to nuclear envelope involved in homologous chromosome segregation (15); chromosome attachment to the nuclear envelope (10); microtubule plus-end directed mitotic chromosome migration (1)
